# positive regulation of cholesterol efflux

Organism: Homo sapiens
Source: Harmonizome dataset GO Biological Process Annotations
Set type: biological process
Association: gene-biological process associations from curated gene annotations
Measurement: association by literature curation

Any process that increases the frequency, rate or extent of cholesterol efflux. Cholesterol efflux is the directed movement of cholesterol, cholest-5-en-3-beta-ol, out of a cell or organelle. (Gene Ontology, GO_0010875)

Genes (14):
NFKBIA, PLTP, ABCA7, APOE, PTCH1, NR1H2, ADIPOQ, SIRT1, ABCA1, LRP1, PON1, ABCG1, NR1H3, ABCA12

Link: http://amigo.geneontology.org/amigo/term/GO:0010875
